# AKT3

Organism: Homo sapiens
Source: Harmonizome dataset Pathway Commons Protein-Protein Interactions
Set type: interacting protein
Association: protein-protein associations from low-throughput or high-throughput protein-protein interaction data
Measurement: association by data aggregation

v-akt murine thymoma viral oncogene homolog 3. The protein encoded by this gene is a member of the AKT, also called PKB, serine/threonine protein kinase family. AKT kinases are known to be regulators of cell signaling in response to insulin and growth factors. They are involved in a wide variety of biological processes including cell proliferation, differentiation, apoptosis, tumorigenesis, as well as glycogen synthesis and glucose uptake. This kinase has been shown to be stimulated by platelet-derived growth factor (PDGF), insulin, and insulin-like growth factor 1 (IGF1). Alternatively splice transcript variants encoding distinct isoforms have been described. [provided by RefSeq, Jul 2008] (NCBI Entrez Gene Database, 10000)

Genes (242):
PRKCD, PIP5K1C, RICTOR, KLB, SHC3, EPHA2, VAV1, PHLPP1, BAD, VEGFA, PDGFRB, PPP2R1A, CUX1, FRS2, EFNA1, FGFR1, PIK3R3, LAT2, PPP2R5D, TSC1, CCNA2, PKM, IGHG2, IGHG1, RHOC,
FCGR2A, ERBB3, PRKCZ, CASP9, PDPK1, NHERF2, PDGFA, NHERF1, ESR1, CD19, RPS6KB2, LAT, PDGFRA, IRS2, PIK3CD, PIK3R2, FGFR4, EREG, PPP2R5C, IL5, MAPKAP1, ZMYM2, IL2, IGHG4, GNG13,
FGF17, GSK3B, RHOA, THEM4, STAT2, FGF7, GRB2, EGFR, FGF1, IGKV1-5, GSK3A, PLCG2, STAT5A, RASA1, PIK3C2A, CD3G, B2M, GRAP, FGF6, KL, FGF20, IGKV4-1, LCP2, PPP2R5E, STAT5B,
CPSF6, MTOR, TYROBP, BCR, GNG2, BRAF, TRIM24, STAT6, IGKC, GNB5, MLST8, RASAL2, IKBKB, PPP2R5A, IGHG3, SRC, LRRFIP1, NOS3, RHOB, FOXO1, ERBB2, IGLC2, PIP5K1B, KLRK1, NRG3,
MYO18A, PIP5K1A, CHUK, STAT3, SOS2, PIK3R5, FGF4, CDKN1B, PELP1, FGF22, PIK3C3, TREM2, GNB3, NEDD4L, GNG3, USP8, IL2RB, MDM4, PIK3CB, IL5RA, MAP3K1, BIRC5, GRAP2, GAB2, GNG10,
TRIB3, IL3, PTPN11, NRG1, FGF9, KITLG, JAK1, CDKN1A, HSP90AA1, AKT1S1, TTC3, PIK3R6, JAK2, KLRC2, FOXO3, KRAS, TSC2, IL3RA, PDGFB, CEP43, DAB2IP, CSF2RA, GAB3, AXL, JAK3,
FGF10, CNTRL, FGF2, RASA4, KDR, FGFR1OP2, RASA4B, PPP2R5B, EGF, PLCG1, NRG2, FGF18, PIK3CG, GNB4, PIK3CA, MAP3K8, SHC2, NRG4, TRAT1, SYK, FCGR1A, FGFR2, SH2D2A, GNG11, FOXO4,
IGLC3, NUDCD1, HLA-E, FGF16, NR4A1, GNB2, MDM2, GNGT1, RAF1, CASP3, PHLPP2, KIT, PIK3C2B, CD80, CD28, GNG5, FCGR3A, SOS1, GNB1, ERBB4, HBEGF, PPP2CB, IGLC1, CSF2RB, FGFR3,
CD86, FGF23, PTEN, FGF8, TCL1A, FGF3, HRAS, CD247, HTT, AGO2, CREB1, NRAS, PTPN6, FGF5, FGF19, GNGT2, KLRD1, GNG12, STAT1, FYN, IGLC6, BTC, SHC1, UBC, PPP2CA,
CSF2, GNG8, PIK3AP1, PPP2R1B, RASA2, NEDD4, GAB1, NF1, IL2RG, GNG4, STAT4, GNG7, IRS1, CDC37, LCK, IL2RA, PIK3R1

Link: http://www.ncbi.nlm.nih.gov/gene/10000
